Organism: Homo sapiens
Source: Harmonizome dataset InterPro Predicted Protein Domain Annotations
Set type: protein domain
Association: protein-protein domain associations by sequence similarity to domain signatures
Measurement: association by computational motif search

Genes (8):
- CIZ1 (CDKN1A interacting zinc finger protein 1)
- MATR3 (matrin 3)
- RBM20 (RNA binding motif protein 20)
- SF3A2 (splicing factor 3a subunit 2)
- SF3A3 (splicing factor 3a subunit 3)
- SNRPC (small nuclear ribonucleoprotein polypeptide C)
- WBP4 (WW domain binding protein 4)
- ZNF638 (zinc finger protein 638)

Set: Zinc finger, C2H2-type matrin
Link: https://www.ebi.ac.uk/interpro/entry/IPR000690
